# Benign angiitis of the central nervous system

Organism: Homo sapiens
Source: Enrichr library Rare Diseases AutoRIF Gene Lists
Set type: genes associated with a disease
Resource: https://amp.pharm.mssm.edu/geneshot/

Genes (10):
AIRE, BAD, BCR, CAST, HLA-B, MCC, MMD, MOK, MVD, TNF
